Enteritis
Homo sapiens, Enrichr library DisGeNET

Set type: genes associated with a disease
Resource: https://www.disgenet.org

Genes (44):
CRK, ZYX, CPB2, CST2, ICOS, JUND, POLDIP2, AHSA1, CD40LG, TLR4, TIMP1, TNFSF15, LTF, NOD2, DUSP1, PLA2G4A, AIMP2, MMP1, XBP1, JUN, IL10, SLC9A6, TLR2, TNC, GLP2R,
STAT5B, ERVK-11, COL3A1, ERVK-19, CFH, ERVK-9, TACR1, MAPK1, SPARC, FOS, GRAP2, JUNB, FOSB, TAC1, RNF19A, CXCL8, STAT5A, SERPINE1, MAPK14
